Hoxc8 (homeobox C8)
Mus musculus, ChIP-Atlas target genes

Method: ChIP-seq peaks within 1 kb of the transcription start site, averaged over public experiments; at most 1,000 genes are listed

Genes ranked by mean peak score (1000):
Hoxc5 Prdm13 Hdx Tcim Hoxa4 Cdh7 Hoxc4 Pgk1 Atg4c Fam181a Gnat3 Ptger2 Elavl4 Dcun1d1 Serpinb8 Spp2 Hoxb5 Hoxb4 Ascl1 Myh2 Schip1 Hsdl2 Bhlhe22 Arfip1 Hoxa5
Crp Gm4791 Vwde Hibadh Krt222 Dennd11 Hoxd4 Oacyl LTO1 Degs1 Fgd4 Kpna2 Rpl3 Nedd9 Narf Runx1t1 1810010H24Rik Acot7 Tmem87b Shisa3 Zkscan1 Fam110b Spink7 Srbd1 Alyref2
Spag9 Arfgef1 Phc2 6820408C15Rik Poglut3 Zc3h12c Sgpp1 Prdm12 St3gal2 Foxa2 Dct Arhgap15 Nell2 Xlr3b Lars2 Ptpn6 Zfp781a Gem Rfx6 C6 BC048671 Shroom2 Gcnt2 Atxn7l3b Stk33
P2ry12 Mad2l2 Draxin Trp53bp1 Elmo2 Uts2b Clasp2 Dmxl2 Nebl Cpsf4l Gspt1 Pdia6 Iqschfp Iqcj Mutyh 4930550C14Rik Kdg4 Hoxa2 Tmco5a Tcea1 Crb1 Apobec3 Sptlc2 Spg7 Rfx1
Tmem178 Etv1 Septin3 Nr4a2 Polr3gl Frmd4a Insyn2b Hoxb3 Fam170a Tcf12 Ccdc60 Slc39a2 Pcdhgc4 Ypel1 Fbxl2 Dnaja3 Sos1 Ptprz1 Drgx Tmx1 Nckap5 H6pd Apcs Zc3h6 Jakmip2
Crygf Wdr95 Sipa1l3 Hdac4 Arg1 Myo10 Fam135a Sema6d Rfx3 Nkx1-1 Prr5l Oxnad1 Dph3 Cfap58 Nhlh2 Or52ab7 Abca6 BC028528 Sh3pxd2a Ugt1a9 Sall1 Cmklr2 Foxd1 Cux1 Nr2f1
Wdr17 Atp6v0a1 Rgs5 Garre1 C2cd5 Gse1 Adam9 Or14a257 Ubl3 Gsk3a Zbed4 Zfp672 Spock2 Msra Grk2 Fez1 Kcnip2 Herpud1 Mib1 Arvcf Mtg1 Ago1 Skida1 Mn1 Or2y1f
Bag4 Rufy3 Lix1 Gm6034 Ush2a Gm527 Nr6a1 Ddi2 Ttr Pnn Zfp60 Med25 Ubap1l Ino80d Hipk2 Dennd4a Smim18 Rasl11b Or9g4 Lingo4 Xrcc5 Ndst4 Clec2l Sftpd Lrguk
Dusp11 Scn3a Natd1 Ube2k Smim14 Sc5d Lrrc3c Tagln3 Dipk1a Arl15 Zfp949 Dnah5 Slc9a6 Hspa8 Pum1 Prdm8 Ube2e2 Trim2 Hoxb8 Frem1 Nap1l5 Btbd8 Cep120 Klhl1 Zfp426
Cox20 Npas4 Mlkl Dntt Zdhhc13 Tyw1 Sbds Fer Poldip3 Scn1a Zfp712 Dok5 Ranbp9 Sdc4 Plekhb1 Mtmr2 Tcf7l2 Mrfap1 Lrrc52 Klb Nemf Maob Hes5 Nudt4 Dpy19l4
C7 Lin28b Cpap Tmem178b Fnta Msi1 H2-T22 Zbtb18 Echdc1 Urm1 Sox6 Pak1ip1 Nfam1 Zfp473 Vrk3 Hes3 Chn2 Cdh6 Sulf1 Map2 Eef1akmt1 Actn4 Prkcd Dync1i2 Cenpc1
Yjefn3 Akirin2 Med16 Igsf23 Wfikkn1 Msl3l2 Tlk1 Got2 Ppm1b Gpr12 Arln Limch1 Rcan2 Ablim1 Cryzl2 Rarb Sfi1 Cmtr1 Acsf3 Ifna9 Repin1 Zfp608 Agk Ptprq Osbpl9
Rabep2 Rnf32 Cnr1 Minar2 Marf1 Zmynd8 Lta4h Uck2 Pik3r1 Pak2 Sspn Plch1 Gm3667 Cipc Adam19 Tcerg1 Jam2 Uggt1 Grb2 Trio Dleu7 Ndufaf4 Fbln1 Bco1 Atp6v1e2
Stk35 Arpp19 Lrrc8d Glipr1l1 Tecrl Ints14 Siah3 Ngdn Rapgef2 Ccdc77 Baz1b Ruvbl1 Prl8a1 Sumf1 Ttc23 Lrrc28 Rbms1 Fam110a Dynlt2a2 Dynlt2a3 Gucy2g Cyp19a1 Pdrg1 Uba6 Vamp9
Lhfpl2 Gmfb Slc37a2 Prkrip1 Gbe1 Endou Cntn6 Arrdc3 Zfp503 Zcwpw2 Epc1 Lamtor2 Prmt8 Percc1 Tmx3 Supt6 Sdf2 Psmd5 Lin7a Clnk Usp14 Rbm25 Zfp972 Slc17a4 Robo2
Ttk Spock3 Radil Baz2b Eif3f Rccd1 Sall4 Insig1 Sh2d4b Pkdcc Elk1 Cnga2 Cckar Wdr6 Arl6ip6 Ppp2r5d Reep3 Map3k12 Mthfsl Ermardl2 Osbp Rasgef1c Marco Galnt15 Nck1
Ppt1 Prok2 Tut1 Tlx3 Mapk6 Dhx9 Bclaf1 Adh4 Meig1 Taar8a Slc25a25 Tbc1d9b Sbk1 Birc2 Wwp1 Akr1c13 Rabgap1l Mat2a Sntn Dnajc13 Cwf19l2 Stambpl1 Nol4 Lrrtm3 Dlgap1
Cnpy3 Zfp689 Zcchc8 Tom1l2 Tcte3 Smim22 Rab27b Drc3 Aven Eef1akmt2 Angpt1 Wipf1 Rps6ka2 Akr1b1 N4bp2 Or5an11 Krtap14 Pkib Egr2 Cited4 Padi4 Zdhhc7 Zbtb10 Rnmt Rbm28
Mims1 Pik3c2b Cacng2 Zfp867 Akap19 Ube2i Tshz3 Suox Fam174b Mgat5 Ankib1 Zfp933 Map3k5 Ltbp1 Ing3 Bcl2l14 Dnajc10 Pjvk Phox2a Phf21b Meis2 Mbnl1 Maml3 Lrrtm2 Pitrm1
Nucleolin Angptl1 Nxn Nfkb1 Tnks2 Elf2 Asmt Zscan22 Mrps15 Kcnj4 Dsc2 Asah2 Zup1 Spg21 Pdp2 Slc8a1 Ermard Rgs13 Dusp4 Tle6 Rfesd Arhgap28 Ssc5d Spmip7 Zeb2
Trim37 Unc13b Shroom4 Polr3h Nacc2 Jazf1 Grid2ip Frg1 Adar Gm14092 Aktip Psmg2 Itgb8 Cfhr2 Cep76 Atat1 Fgf9 Aste1 Trappc2b Faf2 Ctbp2 Bahcc1 Stxbp5l Rnf187 Nfil3
H2bc6 Pcnx3 Pcbp4 Map3k11 Ppp1r10 Cln5 Peli1 Mrps28 Knl1 Zc3h13 Zmat1 Tmub2 Or52ae9 Cdhr17 Ebpl Esco1 Sec24c Maml1 Slain1 Myh3 Lhx3 Ndufs8 Popdc1 Vcan Trmo
Neurog2 Ttc1 Srsf7 Slco5a1 Rapgef6 Pick1 Zfp521 Zfp386 Snrpn Otop3 Or5ar1 Olfm3 Slc12a6 Sik3 Pafah1b2 Zfp354b Teddm2 Slc31a2 Slc1a1 Ndrg1 Msrb3 Kmt2a Gm1604b Ccn6 Ccl7
Ccdc174 Cacnb4 2310061I04Rik Uqcrfs1 Crppa Trpc7 Ppp1r37 Nol7 Kif21b Btbd9 Zfp667 Tbc1d10b Prr11 Mylpf Lsg1 Kynu H2ax Rtcb H4c3 Ermap Mettl13 Arhgef12 Pik3r3 Pcyox1 Mocs2
Zfp869 Gast Dars1 Aftph Napb Mrpl45 Idh1 Camk2a Rpl28 Coq10a H3c6 Tnnt2 Pcsk1n Or52z12 Ngef Neu2 Mobp Mettl16 Marcks Fbxo21 Cdhr3 Calm1 Tcp11l1 Rpl32 Pcdh8
Mapk1 Acbd5 Zdhhc16 Exosc1 Tgfbrap1 AI597479 Hoxd3 Dync1li1 Zfp830 Dnaaf10 Vdac2 Rnf220 Pno1 Cct6b Tkt Tle4 Myl4 Ermardl1 Cdc27 Caprin1 Fignl1 Stag3 Gpc2 Fmc1 Mybpc1
Grip1 Get1 Zc4h2 Tro Timm22 Stat2 Sprtn Rpl13 Prkacb Pkd1l3 Oasl1 Mrps17 Lpl Exoc8 Dennd1b Apof 2410137M14Rik Sugp2 Chaf1a Armc6 Pbld2 Mrpl21 Kctd5 Ighmbp2 Hnrnpa1
Has2 Cbx5 Tgif1 Slc33a1 Crkl Smarca2 Gm2237 Sgf29 Scn5a Rln1 Rfx4 Rexo4 Rap1b Nufip2 Klhl5 Bmal2 Foxk1 Agtpbp1 Ube3d Hdac9 Tspyl4 Trim23 Trappc13 Snrpe Shld3
Myt1 Selenoi Sash1 Polg Nsfl1c Nampt Ylpm1 Sh2b2 Rxrg Prss44 Plec Or13a20 Mgam Lrrfip1 Kcnip1 Kbtbd6 Gpn3 Fam32a Fam216a Cyp4f17 Cntn5 Ccng2 Cabyr Bicd2 Arsb
Tubb2a Stmn4 Snx5 Mgme1 Eml1 Anapc10 Abce1 Oip5 Nusap1 Mynn Mbd6 Caml Rab11b Ppp2r5c Mef2c Cnih1 Zfp143 Wbp4 Vash1 Spcs3 Elf1 Arhgap35 Ube3c Tmem179 Pla2g2e
Klf3 Zmat5 Uqcr10 Tmem135 Slc25a51 Mthfsd Morf4l1b Dync1li2 Celsr3 Zmym6 Supt16 Psd3 Gramd1a Golga7b Fam13a Ascc1 Anapc16 Acp1 AW549877 Tex14 Nup54 Gm3752 Fam117a Wdr45b Iqsec3
Cutc Cox15 Vit Trim63 Taf9 Rad17 Odf1 Nuf2 Neil1 Lpar4 Ip6k2 H4f16 Fbll1 D630045J12Rik Chrna6 Cep192 Cald1 Apol6 Ak6 Aebp1 Adra2b Zfp952 Zfp180 Or8c13 Nudcd3
Cstf1 Aurka Ptk7 Nfe2l1 Dmxl1 Cmas Cep41 Supt7l Slc4a1ap Rab18 Rab10 Pop7 Oxa1l Mettl1 Jade1 Glipr1l3 Eef1akmt3 Ado Sh3bp5 Sacm1l Rpl21 Palld Btbd17 Upf1 Ttc28
Tox4 Retreg2 Rab2b Cnppd1 Traf6 Snx6 Mcph1 Itfg2 Fsd2 Wapl Trak2 Thoc1 Spryd7 Rps20 Rdh13 Ptpn2 Prdm9 Plcl1 Nop2 Lrrcc1 Lrrc57 Lgr4 Ints9 Hmbox1 Haus2
Fus Fbxl7 Dnaaf9 Zfp260 Spty2d1 Mtcl3 Or13a19 Nmnat3 Erdr1x Chka Nyap2 Mfsd1 Tubd1 Tmem131 Tcf20 Rps6kb1 Psme3 Pip5k1c Pax6 Osbpl1a Or12d12 Nfyc Kif21a Kcnj8 H2bc27
Gns Celf3 Amdhd2 Akr1e1 Napepld Hps5 Gtf2h1 Ccnj Ano3 Ankle2 Tmem116 Ptp4a1 Klhl24 Erp29 Ankrd54 Ankrd40 Zfp90 Skp1 Pkia Hsd17b7 Zfp385c Rrp1 Nsmce4a Ca14 Birc6
Ctdp1 Acyp2 Zfp934 Rc3h1 Psmb2 Ilf2 Galk2 Cops2 Utp14b Rai1 Hoxb7 Fem1b Acsl3 Zbtb49 Tubb4b Rock1 Lyar Exosc4 Etfdh 4930579G24Rik Slc16a7 Rps3a1 Micu3 Map1a H3c10
H2bc13 H2ac13 Gpr137 Eps15 Elof1 Clptm1 Cfap97 Bad Arl2 Arhgap36 Ubr4 Sf3a2 Pxdn Plekhj1 Pcmt1 Ndufs7 Kcnk5 H2az1 Usp22 Pts Prcp Naa40 Gtf3c6 Fdxacb1 Eps8
Ddias Cfap68 Zfp446 Nars2 Insr Dlgap4 Aasdh Zfp960 Hspa12a Fbxw7 Eno4 Dst Uqcrc1 Txnrd3 Mpp7 Them6 Pnrc1 Oaz1 Malsu1 Lrif1 Efr3a Ecpas Ccdc171 Wdr20 Rpl10
Reep5 Pomt2 Phrf1 Ndn H4c12 Gstz1 Ctso Cdadc1 Brpf1 Stip1 Snrnp70 Slc25a39 Rpl15 Pgs1 Nkiras1 Lrpap1 Gtpbp1 Cand1 Ank2 Tsga10 Rbm33 Nudt18 Gm5165 Ddx17 Tmem185b
